spondyloarthropathy
Caenorhabditis elegans, Alliance of Genome Resources disease annotations

Heterogeneous group of arthritic diseases sharing clinical and radiologic features. They are associated with the HLA-B27 ANTIGEN and some with a triggering infection. Most involve the axial joints in the SPINE, particularly the SACROILIAC JOINT, but can also involve asymmetric peripheral joints. Subsets include ANKYLOSING SPONDYLITIS; REACTIVE ARTHRITIS; PSORIATIC ARTHRITIS; and others.

Identifier: DOID:1123
Synonyms: spondarthropathy; spondylarthrosis; spondyloarthropathies
Parent terms: is a arthropathy
Child terms with annotated genes: reactive arthritis (4); spondylitis (9); psoriatic arthritis (5)
Evidence codes: IEA electronic annotation

Associated genes (2):
- enpp-1 (Ectonucleotide pyrophosphatase/phosphodiesterase C27A7.1;NUC domain-containing protein): implicated via orthology, IEA based on Enpp1 (Mmu)
- C27A7.3 (Ectonucleotide pyrophosphatase/phosphodiesterase C27A7.1;Ectonucleotide pyrophosphatase/phosphodiesterase C27A7.3): implicated via orthology, IEA based on Enpp1 (Mmu)

Further genes annotated to more specific terms (15):
zmp-5, pbs-1, ptpn-22, sod-2, rbr-2, acn-1, anoh-1, haf-7, zmp-6, haf-8, sod-3, pik-1, mthf-1, sta-1, W01C8.5
